Organism: Homo sapiens
Source: ChEA3 tissue library, muscle
Content: genes co-expressed with the factor in samples of this tissue

Co-expressed genes (300):
YKT6, LRRC59, U2AF2, GNB1, RAB35, LRRC42, CSTF2, RIC8A, AP2M1, PRELID1, ARF3, NELFE, SLC35A2, SAE1, KCTD5, CSK, CANT1, FBXW9, PFN1, KLF16, SENP3, PTBP1, CFL1, TUBB, CCDC137,
SPINDOC, RCE1, DPM2, PHF23, SIGMAR1, SLC39A7, TRIM27, RPUSD1, GANAB, SND1, UBE2Q1, MSTO1, PPP4C, TOMM34, SF3B2, HNRNPAB, KDELR1, NACC1, ARHGDIA, SMARCB1, SF3B4, SPATA2L, MIEF1, TMED9, SNAPC2,
AKT1, SLBP, RHOC, VAV2, NSDHL, MTA2, SLC25A22, NT5DC2, ACD, REEP4, SH3GL1, YWHAQ, EMC8, AAR2, WDR1, SEC24C, MLF2, MAGED1, CDR2L, SLC52A2, ARPC4, TLCD3A, TTLL12, APEX2, NIPA2,
FAM171A1, YWHAH, GAR1, ITPA, PES1, NDOR1, SIRT6, JPT2, PRXL2B, WDR46, ATXN7L3, ZMYND19, DDOST, TUBB4B, ARFIP2, AEN, LRRC8A, TUBB2A, BYSL, GALE, GFUS, SURF4, CLPTM1L, RUSF1, RBM15B,
RPN2, TMEM214, ARHGAP39, FSCN1, NECTIN2, MTCH1, TEDC2, PRKCSH, GNB2, GORASP2, SRSF9, ERF, DNAL4, GSS, NCLN, PITPNA, TFG, FN3KRP, COLGALT1, MOGS, CCT3, USB1, CLTA, SNRPB, APH1A,
FOXO3B, VASP, DOLPP1, CENPO, NLE1, UBE2Z, PRMT6, TRIM28, ZNF513, RNF4, IMPDH1, FUBP3, SEC61A1, PEF1, EIF3D, SMPD4, H2AX, BLOC1S4, MPDU1, PLOD3, STX5, RAVER1, TARBP2, YWHAB, FBXL19,
UBE2S, TUBA1C, PDIA3, ACTG1, RGS19, CDCA4, SLC38A12, CNPY3, MEN1, EXOSC4, KIF7, CKAP4, ALG2, ARCN1, SLC39A1, GNAI2, UBE2I, RCC2, POC1A, DBN1, CCNE1, ILF2, PGAM1, RNF145, DCLRE1B,
PNMA1, CHTF8, TPD52L2, EIF5A, YRDC, COPE, RELL2, KLHL17, SMPD2, HNRNPK, AMPD2, CLIC1, KHDRBS1, DOLK, SLC7A1, SMARCD1, RAB5C, SYDE1, RTCB, SLC25A6, ZDHHC18, LRRC41, GMPPA, NRM, UNC119,
TLCD1, PTPN9, RAB34, FKBP1A, RRP9, PUSL1, B3GALT6, PPIA, NUDT11, SLC66A1, ENTR1, NAT14, YTHDF2, CDK5, EIF6, TSEN34, B3GAT3, SLC25A39, SHC1, STRN4, SEC23B, GDI1, PIERCE1, ACTB, ELOVL1,
CERS2, M6PR, KCTD17, KDELR2, HIRA, ACOT7, HNRNPA0, BAX, ALDH18A1, NME4, TOR1A, PPM1G, PHF13, CAP1, PSMB4, STARD3NL, APMAP, YIF1B, TRAF4, NSMF, PYCR1, GATAD2A, ATXN10, LYPLA2, CAPNS1,
TRIM11, ENOPH1, ACLY, EDC3, DXO, MED22, FGD1, SLC25A1, MAGED4B, E2F3, POLDIP3, P4HB, ARFGAP1, RAC1, SSR2, NT5C3B, MYDGF, CHMP1A, DEGS1, IP6K1, GIPC1, PDIA6, PRPF19, RPP25, NONO,
WDR45B, SRC, CD2BP2, NRAS, PUF60, KIF3C, MARVELD1, TCF3, EIF4H, SUPT5H, TTYH3, PIAS3, POFUT1, FKBP10, AATF, GNA12, MTHFD1L, PCNX3, ZNF837, GPR107, TNFRSF10B, C11orf24, NUS1, YDJC, SLC35B2

Transcription factor: ZBTB9 (zinc finger and BTB domain containing 9)
